# increased trabecular bone connectivity density

Organism: Mus musculus
Source: Mouse Genome Informatics, Mammalian Phenotype annotations of single-gene genotypes

increase in the extent of attachments between trabeculae; it may be expressed in ratios of nodes to free ends, trabecular bone pattern factor, and related measures

Genes whose perturbation gives this phenotype (11):
- Acp2 (acid phosphatase 2, lysosomal): Acp2<tm1Psa>/Acp2<tm1Psa> PMID:9228031
- Agtr2 (angiotensin II receptor, type 2): Agtr2<tm1Tin>/Y PMID:19004830
- Ano5 (anoctamin 5): Ano5<em2Huyi>/Ano5<em2Huyi> PMID:34841576
- Fndc5 (fibronectin type III domain containing 5): Fndc5<tm1.1Brsp>/Fndc5<tm1.1Brsp> PMID:30550785
- Lgals3 (lectin, galactose binding, soluble 3): Lgals3<em1Vari>/Lgals3<em1Vari> PMID:36062328
- Lrp4 (low density lipoprotein receptor-related protein 4): Lrp4<tm1.1Pg>/Lrp4<tm1.1Pg> PMID:28477420
- Mitf (melanogenesis associated transcription factor): Mitf<Mi-Or>/Mitf<Mi-Or> PMID:7495310
- Sfrp4 (secreted frizzled-related protein 4): Sfrp4<tm1Maki>/Sfrp4<tm1Maki> PMID:27117872
- Sost (sclerostin): Sost<tm1(KOMP)Vlcg>/Sost<tm1(KOMP)Vlcg> PMID:22886088
- Xylt1 (xylosyltransferase 1): Xylt1<npo>/Xylt1<npo> PMID:24161523
- Zfp467 (zinc finger protein 467): Zfp467<tm1.1(KOMP)Vlcg>/Zfp467<tm1.1(KOMP)Vlcg> PMID:33359894

Identifier: MP:0010932
Synonyms: increased trabecular bone interconnectivity index
Parent terms: is a abnormal trabecular bone connectivity density
